Organism: Homo sapiens
Source: Enrichr library Rare Diseases AutoRIF Gene Lists
Set type: genes associated with a disease
Resource: https://amp.pharm.mssm.edu/geneshot/

Genes (201):
PROK2, ATM, ADM, RAC1, TERT, MAK, IL15, MARCO, PON1, CASP3, IL6, JAK2, TTPA, VEGFC, CPM, EFS, ACR, CD34, CD4, WWP2, NPHS1, SRC, PTGS2, CXCL9, MBP,
OCLN, FER, APCS, TJP2, TFPI, CA2, APP, IL17C, NPHS2, FOXM1, TEK, LIF, CD33, S1PR1, CAV3, TG, CD6, PROCR, KDR, CPE, KY, PTS, AVP, ICOS, PIK3CG,
PVR, MVP, PIP, UBC, DLL1, HDC, EPHB4, BMP4, CD69, AQP1, HLA-T, ALOX5, MSC, EPHX2, SCT, MAPKAPK2, TLE5, KIT, IL17A, ANG, MED1, C1S, STAT3, IL2RB, BTRC,
BAX, VEGFA, CD2, C1R, MKKS, ANGPT2, ALK, APC, RPE, FES, CGA, FURIN, REN, NOS3, CARS1, IL10, ARHGEF18, CCL2, BCR, IL5, PTGS1, FASLG, KRIT1, TPM3, ABL2,
ARHGAP5, CIC, PSORS1C1, CLDN5, BAD, EDNRA, MAL, ERAS, ABL1, TRPV1, AMT, PAK1, SOX10, CASP8, POR, PALS1, ITCH, EHF, ANGPT1, CXCL10, C7, POLK, RHOA, RAN, IL11,
INA, NFE2L2, CD14, CDH13, CD44, TEC, MMP9, CXCL1, TCF3, CXCR5, IL2, RHO, CR1, CHGA, ROCK2, IL18, SRI, PARP1, CHCHD3, FOXA1, IL21, C1QBP, POLE, FAS, NPPA,
EGR2, BID, ROCK1, GPI, ACE, C3, C4B, IL13, DAO, ABO, MAP2K1, HEBP1, GAN, VIP, COIL, C2, ATF3, RAG2, C5, TNN, EPHB2, SERPING1, C4A, HLA-C, RHOB,
TPM4, ADAMTS13, FLT1, CYBB, CD5, CD68, FOXP3, SOX9, AHR, LGR5, CXCR2, ARG1, CD19, CRP, TJP1, FOS, TGFB1, CD22, ALB, STAT6, MPO, URAD, TNF, ICAM1, CAST,
NOS2

Set: Systemic capillary leak syndrome
